Gene set: antiphospholipid syndrome
Species: Homo sapiens
Database: Harmonizome dataset GAD Gene-Disease Associations
Description: A hypersensitivity reaction type II disease that is characterized by recurrent venous or arterial thrombosis and/or fetal losses associated with characteristic elevated levels of antibodies directed against membrane anionic phospholipids (anticardiolipin). (Human Disease Ontology, DOID_2988)
Set type: disease
Association: gene-disease associations curated from genetic association studies
Measurement: genetic association by data aggregation from genome-wide association and other genetic association studies

Genes (13):
HLA-DMB HLA-DMA F2 F5 SERPINE1 HLA-DQB1 STAT4 HLA-DRB1 FCGR2A HLA-DQA1 TNF MTHFR APOH
